Organism: Homo sapiens
Source: ChEA3 tissue library, all tissues
Content: genes co-expressed with the factor in samples of this tissue

Co-expressed genes (300):
TLR4, TLR8, NCF2, CTSS, TLR1, TLR2, LYN, LRRK2, NAMPT, SMCHD1, CYBB, OGFRL1, LIPN, MXD1, PLXNC1, CLEC7A, AQP9, RNF149, TLR6, SSH2, FGL2, DDX60L, ACSL1, TREM1, ADGRE2,
IGF2R, MCL1, NIBAN1, IL6R, CCR1, LYST, KDM7A, VNN2, TMEM154, RESF1, PTPRC, AOAH, CSF2RB, USP15, CR1, DOCK8, MPEG1, PELI1, HCK, MNDA, SORL1, DOCK2, SLC12A6, NOD2, THEMIS2,
STX11, IRAK3, PICALM, RASSF2, GCA, PTPRJ, DMXL2, FPR2, TREML4, PIK3R5, NLRC4, PTPRE, LILRB2, PIK3AP1, ITGAX, CHST15, C5AR1, SIGLEC9, CD300E, DOCK11, ZNF267, LILRB3, GLT1D1, CD300LB, PARP14,
LCP1, JAK2, TNFRSF1B, DENND5A, CLEC4E, FGR, IL17RA, P2RY13, LITAF, AC013264.1, EVI2B, FCGR2C, RNF19B, RIPOR2, ELF4, LILRA1, EMILIN2, PLBD1, PTAFR, GBP2, SLC6A6, ADGRE1, NIN, ARAP1, TNFRSF10C,
OSBPL8, SOD2, TUT7, WIPF1, ARHGAP26, CHST11, IGSF6, SAMD9, CFLAR, MX2, MEFV, CASP5, TRANK1, FYB1, N4BP1, STK4, CLEC12A, GPCPD1, MAP3K2, PILRA, GNA13, APOL6, DENND3, AKAP13, ADGRE3,
RNF169, RASSF3, TCP11L2, CCRL2, EPB41, NCOA4, NOTCH2, CPPED1, SIRPB1, USP12, GK, TBXAS1, PCNX1, IQGAP1, TRIM25, TNFAIP2, WDR26, SAMHD1, IFNGR2, MAP3K1, ITGAM, RGS2, AP5B1, SMAP2, ATP11B,
HCLS1, CSGALNACT2, PIK3CG, NPL, TET2, TMEM71, FCN1, CLEC4D, SNX18, APAF1, CCR3, MYO1F, LCP2, CMTM6, RELT, RNF213, IL10RA, JAML, FBXL5, CASP4, SIRPB2, NLRP3, VASP, FPR1, BAZ1A,
APOBEC3A, MYO9B, PLEKHO2, ATP13A3, GAB2, ACTR3, STEAP4, TFEC, FCGR1BP, SLC43A2, SLC25A37, LILRA6, ACTR2, NCKAP1L, LRRC25, RP2, MEGF9, MICAL2, FCGR3B, SLC11A1, KCNE3, SPOPL, CYTH4, MBNL1, PROK2,
TRIP12, TLN1, FOSL2, DOCK5, TRAPPC10, NFKB1, ALOX5, LACTB, MS4A7, SPATA20P1, NFAM1, APOBR, VCPIP1, XPO6, MORC3, RASSF5, FMNL1, NADK, RIOK3, IPMK, ELL, HECA, MKRN1, NAMPTP1, LAPTM5,
ARHGAP25, SIGLEC5, CFP, EHBP1L1, DCAF12, SP3, DPYD, MARCHF8, IL1R2, TMEM127, EVI2A, SP1, TXNIP, MED13L, CDC42SE1, ARHGAP30, RP11-925D8.3, NCF1B, ERBIN, CD302, TEP1, ARRB2, PLEK, ADGRE5, TREML2,
DYSF, STK40, KLF13, ADAM8, BCL6, ATM, CD86, NDEL1, PSAP, CXCR2, CXCL8, IRF1, ATP6V1B2, CYLD, IRAK2, HIPK3, TAGAP, SOS2, MAP3K3, PLCB2, ADIPOR1, CCR5, PPP1R18, SIGLEC14, LILRB1,
SLC15A3, NUMB, C3AR1, MGAM, HCAR2, FCGR1A, CYTH1, AMPD3, DSE, MTMR3, HK3, OSCAR, IL1B, ZDHHC18, HSPE1P18, MARF1, KDM6B, TNIP1, SEC14L1, GVINP1, ADA2, WASHC4, CEACAM3, PREX1, AC018755.18

Transcription factor: BACH1 (BTB domain and CNC homolog 1)
